Organism: Homo sapiens
Source: DGIdb

Targets (4):
- SLC6A3 (solute carrier family 6 member 3): inhibitor; ChEMBL
- SLC6A2 (solute carrier family 6 member 2): inhibitor; ChEMBL
- ADRA1B (adrenoceptor alpha 1B): TEND, TTD, TdgClinicalTrial
- ADRA1A (adrenoceptor alpha 1A): TEND, TdgClinicalTrial

Compound: PHENDIMETRAZINE
